Organism: Homo sapiens
Source: Human Reference Atlas ASCT+B tables
Organ: allen brain
References: Bakken, Trygve E et al. 2021. “Comparative Cellular Analysis of Motor Cortex in Human, Marmoset and Mouse.” Nature 598 (7879): 111–19. https://doi.org/10.1038/s41586-021-03465-8.; https://doi.org/10.1038/s41586-021-03465-8

Gene markers (2):
ITGBL1, SLITRK4

Cell type: Inh L1 VIP KLHDC8B, allen brain
Located in: Primary motor cortex
